Gene list: H3K9ac_Rectal Mucosa (part 1 of 2)
Species: Homo sapiens
Database: Harmonizome dataset Roadmap Epigenomics Histone Modification Site Profiles
Set type: histone modification site profile
Association: gene-histone modification site profile associations by modification of histone near gene in cell or tissue
Measurement: histone DNA-binding by ChIP-seq

Genes (3186):
A1CF, A2M, AACS, AADAT, AAK1, AASDH, ABCB10, ABCB7, ABCC10, ABCD1, ABCD4, ABCF2, ABHD1, ABHD10, ABHD13, ABHD14A, ABHD14A-ACY1, ABHD14B, ABHD17B, ABHD18, ABHD5, ABI2, ABI3BP, ABLIM2, ABRACL,
ABTB2, ACAA1, ACACA, ACAD10, ACAD11, ACAP2, ACAT2, ACCS, ACD, ACE, ACLY, ACOT7, ACOT9, ACP1, ACP5, ACP6, ACSL3, ACSM3, ACTL6A, ACTN1, ACTR10, ACTR1B, ACVR1C, ACYP1, ADAM22,
ADAM8, ADAMTS14, ADAMTS15, ADAMTS3, ADAP1, ADCK1, ADGRB3, ADGRD1, ADH6, ADI1, ADIPOR2, ADIRF, ADK, ADPRM, AFAP1, AFF3, AFF4, AFG2A, AGA, AGK, AGL, AGO2, AGPAT1, AGPAT2, AGPAT5,
AGPS, AIG1, AK9, AKR7A2, AKR7A3, ALDH1L1, ALDH5A1, ALG1, ALG12, ALG13, ALG2, ALG3, ALG8, ALKBH1, ALKBH3, ALKBH4, ALKBH6, ALMS1, ALS2, ALS2CL, ALYREF, AMDHD1, AMER1, AMIGO1, AMIGO2,
ANAPC1, ANAPC10, ANAPC11, ANAPC7, ANKH, ANKRA2, ANKRD13C, ANKRD16, ANKRD24, ANKRD27, ANKRD28, ANKRD36, ANKRD36B, ANKRD49, ANKRD6, ANKS4B, ANO10, ANO5, ANXA13, ANXA5, ANXA7, AOAH, AOPEP, AP1G1, AP1M2,
AP1S2, AP2A1, AP3M1, AP4E1, AP5M1, AP5S1, AP5Z1, APBA3, APBB1, APEH, APEX2, APH1B, APIP, APLF, APLP2, APOC1, APOO, APOOL, APTX, ARB2A, AREL1, ARFGAP1, ARFGAP2, ARFGEF3, ARG2,
ARHGAP1, ARHGAP10, ARHGAP11A, ARHGAP15, ARHGAP22, ARHGAP24, ARHGAP26, ARHGAP29, ARHGAP4, ARHGAP45, ARHGEF26, ARHGEF26-AS1, ARID2, ARID4A, ARK2N, ARL1, ARL16, ARL3, ARL5C, ARL6, ARL6IP1, ARL6IP6, ARL9, ARMC1, ARMC10,
ARMC2, ARMC6, ARMCX2, ARMCX3, ARPC3, ARRDC1-AS1, ARSD, ASAH2B, ASAP1, ASB3, ASB8, ASCC1, ASNSD1, ASPSCR1, ASXL2, ATAD3B, ATG13, ATG14, ATG16L1, ATG2A, ATG2B, ATG3, ATG4A, ATG4B, ATG4D,
ATL2, ATM, ATOH7, ATP5MJ, ATP5MK, ATP5PO, ATP6AP2, ATP6V0C, ATP6V1D, ATP8A1, ATP8B2, ATP9A, ATP9B, ATRX, ATXN1L, ATXN2L, ATXN3, ATXN7L2, AUNIP, AVL9, AZI2, B3GALNT2, B3GALT6, B3GAT3, B3GNT1,
B3GNT3, BAD, BAHCC1, BAHD1, BATF, BAZ1B, BBIP1, BBS7, BBS9, BCAM, BCAS3, BCDIN3D, BCKDHA, BCKDHB, BCKDK, BCL2L12, BCL2L14, BCL7A, BCO1, BCS1L, BDP1, BEND5, BEND6, BEX4, BICDL1,
BIVM, BLM, BLMH, BLNK, BLTP2, BLTP3B, BMI1, BMS1P4, BOC, BORCS7, BORCS7-ASMT, BORCS8, BORCS8-MEF2B, BPGM, BPNT1, BRAP, BRCA1, BRD3OS, BRIP1, BRK1, BRMS1L, BRPF3, BSCL2, BST2, BTBD10,
BTBD2, BTBD6, BTBD8, BTN3A2, BTNL8, BTRC, BUB1, BUB1B, C10orf67, C10orf88, C11orf52, C11orf65, C11orf71, C12orf43, C15orf40, C15orf62, C16orf46, C17orf100, C18ORF21, C18orf54, C19orf25, C19orf44, C19orf47, C1orf122, C1orf159,
C1orf50, C1orf53, C1orf56, C1QBP, C1QTNF2, C1RL-AS1, C22orf23, C22orf39, C2CD3, C2orf42, C2orf72, C3orf38, C4orf36, C5orf15, C5orf22, C5orf34, C6orf52, C6orf89, C8orf33, C8orf82, C9orf163, C9orf50, C9orf78, C9orf85, CAAP1,
CACFD1, CACNA2D1, CACNB4, CAGE1, CALML4, CALR3, CAMK1D, CAMKMT, CAMSAP2, CAP1, CAP2, CAPN15, CAPN5, CARD16, CARD19, CARF, CARHSP1, CARMIL3, CARS1, CASC15, CASP4, CASP6, CAV2, CBFA2T3, CBFB,
CBX3P2, CBX8, CBY1, CC2D2A, CCDC110, CCDC117, CCDC124, CCDC134, CCDC137, CCDC138, CCDC146, CCDC150, CCDC157, CCDC169, CCDC169-SOHLH2, CCDC171, CCDC180, CCDC191, CCDC28B, CCDC39, CCDC47, CCDC51, CCDC6, CCDC63, CCDC68,
CCDC77, CCDC82, CCDC83, CCDC88A, CCDC92, CCL15, CCM2, CCN2, CCN3, CCNB1IP1, CCNF, CCNL2, CCNQ, CCNT1, CCNT2, CCNYL1, CCPG1, CCRL2, CCT2, CCT4, CCT6A2P, CD200, CD72, CDAN1, CDC14B,
CDC16, CDC23, CDC27, CDC37, CDC37L1, CDC50B, CDCA4, CDHR5, CDIN1, CDK17, CDK19, CDK20, CDK3, CDK5RAP1, CDK8, CDKL2, CDKL5, CDKN2A, CDKN2B, CDKN2B-AS1, CDPF1, CDS1, CEBPB, CENPA, CENPB,
CENPE, CENPF, CENPL, CENPO, CENPU, CENPV, CEP126, CEP131, CEP135, CEP152, CEP290, CEP350, CEP44, CEP57, CEP78, CEP83, CERS5, CETN2, CFAP263, CFAP418, CFAP43, CFAP52, CFAP91, CFAP97, CFD,
CFTR, CGGBP1, CHCHD3, CHCHD6, CHD3, CHD8, CHERP, CHIC1, CHLSN, CHM, CHMP1A, CHMP4C, CHPT1, CHRAC1, CHRNA5, CHST10, CHST14, CHST15, CHST5, CHURC1, CHURC1-FNTB, CIBAR1, CIBAR1-DT, CIDECP1, CIMAP3,
CIMIP6, CISD3, CIT, CLASRP, CLCC1, CLCN5, CLDN1, CLEC11A, CLINT1, CLIP1, CLK1, CLP1, CLPTM1L, CLPX, CLSPN, CLSTN3, CLUHP3, CLYBL, CMC1, CMTM4, CMTM6, CMTM8, CNEP1R1, CNIH4, CNKSR3,
CNNM3, CNOT1, CNOT11, CNOT9, CNP, CNR1, CNTLN, COG4, COG6, COG8, COL12A1, COL14A1, COL17A1, COL4A6, COLCA1, COLGALT1, COLGALT2, COMMD10, COMMD4, COMMD5, COMMD6, COPA, COPB1, COPG2, COPRS,
COPS6, COPS7A, COPZ1, COQ10B, COQ5, COX17, COX19, COX4I1, COX6A1, COX7A2, COX7A2L, COXFA4L2, CPEB3, CPEB4, CPNE8, CPOX, CPPED1, CR1, CRADD, CRELD2, CRIPT, CRNDE, CROT, CRPPA, CRYBG1,
CRYL1, CRYZ, CRYZL1, CSF2RB, CSNK1G1, CSRNP2, CSRP1, CSTB, CSTF2, CSTF3, CTBS, CTC1, CTDSP1, CTR9, CTSF, CTSO, CTTN, CUL1, CUL3, CUTC, CUX1, CWF19L1, CWF19L2, CXCL1, CXorf38,
CXorf58, CXXC1, CYB5R1, CYBA, CYC1, CYCS, CYFIP1, CYP2J2, CYP39A1, CYP4F12, CYP4V2, CYTH1, DACT3, DAGLB, DALRD3, DARS2, DBF4B, DCAF15, DCAF17, DCAF8, DCBLD2, DCP1B, DCTN2, DCTN4, DCTN5,
DCTN6, DCTPP1, DCUN1D1, DCUN1D4, DCXR, DDIT3, DDO, DDR2, DDX10, DDX11, DDX11L2, DDX12P, DDX18, DDX19A, DDX19B, DDX23, DDX24, DDX42, DDX51, DDX54, DDX55, DDX59, DECR1, DEGS1, DENND2C,
DENND2D, DENND5A, DENR, DEPDC1, DERA, DET1, DFFB, DGAT2, DGCR6, DGCR6L, DGKD, DGKG, DHTKD1, DHX30, DHX33, DHX35, DHX40, DHX57, DIAPH1, DIS3L2, DISP1, DLC1, DLG5, DLGAP5, DLL1,
DMAC2, DMAC2L, DMC1, DMRT2, DMTF1, DNAAF1, DNAAF11, DNAAF4-CCPG1, DNAAF9, DNAH3, DNAH7, DNAI3, DNAI7, DNAJB2, DNAJC13, DNAJC17, DNAJC2, DNAJC21, DNAJC27, DNAJC27-AS1, DNAJC3, DNAL1, DNAL4, DNM3, DNTTIP1,
DOCK1, DOK4, DPCD, DPH6, DPM1, DPP9, DPY19L4, DPY30, DPYSL3, DRC3, DRG1, DRG2, DROSHA, DTNBP1, DTWD1, DTWD2, DTX1, DTX3, DUS1L, DUSP14, DUSP23, DUSP3, DUSP6, DUSP8, DXO,
DYNC1H1, DYNC2H1, DYNLRB2, DYNLT2B, DYNLT3, DYNLT4, DYRK1B, DYRK3, DZANK1, DZIP1L, E2F6, E2F8, EARS2, EBAG9, EBP, ECD, ECE2, ECHDC3, ECHS1, ECSIT, ECT2L, EEF1AKMT3, EEF2KMT, EFCAB11, EFCAB6,
EFCAB7, EFHD1, EFNA1, EFNA2, EFNA5, EFR3B, EFS, EHHADH, EI24, EID2B, EID3, EIF2A, EIF2AK2, EIF2AK4, EIF2B2, EIF2B3, EIF2B5, EIF2S1, EIF3D, EIF3F, EIF5B, ELAPOR2, ELMOD2, ELMOD3, ELOVL7,
ELP2, ELP4, ELP6, EMB, EMC2, EMC3, EMC8, EML5, EML6, ENDOD1, ENO4, ENPP5, ENPP7, ENTR1, ENY2, EOLA1, EP400P1, EPB41L2, EPC2, EPG5, EPHA4, EPS8L3, ERC1, ERCC1, ERCC2,
ERCC6L2-AS1, ERCC8, ERGIC3, ERH, ERI2, ERICH5, ERICH6, ERLEC1, ERMAP, ERP29, ERV3-1, ESR2, ESRRA, ETF1, ETFRF1, ETHE1, ETV5, EVPL, EXD2, EXD3, EXO1, EXOC1, EXOC3, EXOC3-AS1, EXOC4,
EXOC5, EXOC6B, EXOC7, EXOSC1, EXOSC10, EXOSC4, EXOSC5, EXT2, EXTL2, EZH2, FABP2, FAF1, FAHD2A, FAM120AOS, FAM120B, FAM135A, FAM13B, FAM149B1, FAM156A, FAM161B, FAM162A, FAM168B, FAM171A1, FAM185A, FAM193B,
FAM201A, FAM204A, FAM20A, FAM20C, FAM218A, FAM227B, FAM229B, FAM234B, FAM24B, FAM24B-CUZD1, FAM3C, FAM43A, FAM47E-STBD1, FAM50B, FAM53A, FAM86C1P, FAM86C2P, FAM86EP, FANCB, FANCD2, FANCF, FANCI, FANCM, FARP1, FBF1,
FBH1, FBRSL1, FBXL13, FBXL17, FBXL18, FBXL7, FBXL8, FBXO11, FBXO17, FBXO22, FBXO3, FBXO4, FBXO45, FBXO48, FBXO5, FBXO6, FBXO8, FCF1, FCRL1, FDXACB1, FDXR, FEM1A, FERMT3, FES, FGF14-IT1,
FGFBP1, FGGY, FH, FHIP1A, FHIP2B, FHIT, FICD, FIG4, FIRRM, FITM2, FJX1, FKTN, FLII, FLJ33534, FLJ36777, FLVCR1, FLVCR1-DT, FLYWCH2, FMNL2, FMO1, FMO4, FN1, FN3K, FNDC3B, FOXA3,
FOXH1, FOXK2, FOXM1, FPGT, FPGT-TNNI3K, FRA10AC1, FRG1, FRMD4B, FSAF1, FSD1L, FTCDNL1, FTO, FUT6, FXYD1, FXYD5, FYTTD1, FZR1, G0S2, GAB2, GABRA2, GABRB2, GADD45G, GALNS, GALNT11, GALNT12,
GAN, GAREM1, GARIN5A, GAS1, GATB, GATM, GBE1, GBF1, GBP2, GBP4, GCC1, GCC2, GCH1, GCSH, GDPD5, GEMIN6, GET1, GFI1, GGCT, GGH, GHDC, GHITM, GIMAP1, GIMAP1-GIMAP5, GIN1,
GINM1, GIT1, GJB1, GKAP1, GLB1L2, GLCE, GLI3, GLIPR1L2, GLO1, GLS2, GLUL, GM2A, GMEB1, GMFB, GMIP, GMPPA, GNAI1, GNAZ, GNB4, GNG10, GNL2, GNPNAT1, GOLGA1, GOLGA5, GOLGA8B,
GOLGB1, GOLT1B, GOSR1, GPAM, GPAT3, GPAT4, GPATCH11, GPATCH3, GPATCH4, GPC4, GPHRB, GPR35, GPR39, GPR65, GPR82, GPRC5B, GPS1, GPX4, GPX8, GRHPR, GRIPAP1, GRK3, GRK4, GRWD1, GSAP,
GSE1, GSK3B, GSPT2, GSTT1, GTF2A1, GTF2E1, GTF2E2, GTF2F1, GTF2H1, GTF2I, GTF2IRD1, GTF3C6, GTPBP10, GTPBP4, GUSB, GUSBP11, GUSBP5, GXYLT1, GYG1, H1-0, H1-4, H2AC15, H2AC16, H2AC25, H2AC6,
H2AC8, H2BC10, H2BC15, H2BC18, H2BC26, H2BC8, H3-3B, H3C7, HABP4, HACD2, HAR1B, HAS2, HASPIN, HAUS3, HAX1, HBP1, HCG11, HCN3, HCST, HDAC6, HDDC2, HDGFL3, HDHD3, HEATR5B, HEATR6,
HEBP2, HECTD4, HELB, HELZ, HELZ2, HEMK2, HENMT1, HERC3, HERC6, HES1, HES4, HEXA, HEXA-AS1, HEXIM2, HEY1, HEY2, HGS, HIBADH, HIPK3, HLA-H, HLF, HLTF, HLX, HMCES, HMCN1,
HMG20B, HMGB2, HMGCL, HMGCS1, HMGXB3, HNF4A, HNRNPA1L2, HNRNPK, HOMER1, HOMER3, HPCAL1, HPF1, HPGD, HPRT1, HPS4, HPS5, HPSE, HR, HS2ST1, HSD11B1L, HSD17B10, HSD17B11, HSD17B4, HSD17B7, HSD17B7P2,
HSDL1, HSF2, HSPA13, HSPB2, HSPB2-C11orf52, HSPBP1, HSPE1, HSPE1-MOB4, HTRA1, HUNK, ICAM3, ICMT, ID2, ID4, IDE, IDH3B, IDH3G, IDS, IFI27L1, IFI44L, IFI6, IFIH1, IFT172, IFT22, IFT25,
IFT54, IFT56, IFT81, IGF2R, IGSF9B, IKBKB, IKZF3, IL18, IL18BP, ILDR2, ILRUN, IMMP1L, INAFM1, INAVA, INCA1, INCENP, ING3, ING4, ING5, INIP, INKA1, INO80, INPP4A, INPP5B, INPP5F,
INPP5J, INSR, INTS5, INTS8, IP6K1, IPO4, IPPK, IRAG1-AS1, IRAK1, IRF4, IRGQ, ISOC2, ISY1, ISY1-RAB43, ITGA1, ITGB3BP, ITGB5, ITGB8, ITPR1, ITPRIP, ITSN2, JAM3, JAZF1, JAZF1-AS1, JHY,
JKAMP, JMJD1C, JMJD4, JMJD7, JMJD7-PLA2G4B, JPH1, JPT2, JPX, JRKL, KANK1, KAT7, KATNBL1, KBTBD6, KCMF1, KCNG3, KCNMA1, KCNV1, KCP, KCTD14, KCTD15, KCTD6, KDELR3, KDF1, KDM2A, KDM4C,
KDM5A, KDSR, KHDC1, KIAA0753, KIAA1143, KIAA1328, KIAA1671, KIF15, KIF18B, KIF1C, KIF23, KIF27, KIF2A, KIF3C, KIF9, KIFAP3, KIZ, KLF11, KLHL11, KLHL18, KLHL22, KLHL26, KLHL8, KMT2C, KMT5A,
KNL1, KPNA5, KPTN, KRABD4, KRCC1, KREMEN1, KRT10-AS1, KRTCAP2, KYAT1, L2HGDH, L3HYPDH, L3MBTL4, LAMB3, LAMC2, LAMP1, LANCL1, LARGE1, LARP1B, LARP7, LARS1, LARS2, LAX1, LCN2, LDAH, LDHD,
LDLRAD3, LEPR, LEPROT, LETMD1, LGALS1, LGALS2, LGALSL, LGMN, LHPP, LIG1, LIG4, LINC00111, LINC00324, LINC00339, LINC00472, LINC00482, LINC00511, LINC00526, LINC01816, LINC02693, LINC03042, LLGL1, LLGL2, LLPH, LMCD1,
LMNB2, LMO3, LNPK, LNX2, LOC100128398, LOC100129361, LOC100129518, LOC100129917, LOC100130093, LOC100130691, LOC100130950, LOC100130992, LOC100131691, LOC100132356, LOC100134868, LOC100268168, LOC100270746, LOC100270804, LOC100288069, LOC100288181, LOC100288974, LOC100289561, LOC100499484, LOC100499489, LOC100505549,
LOC100505666, LOC100506023, LOC100507217, LOC100507250, LOC100507564, LOC100630918, LOC100630923, LOC148413, LOC148696, LOC155060, LOC220729, LOC283922, LOC284837, LOC285074, LOC389247, LOC389765, LOC391322, LOC399815, LOC400548, LOC440028, LOC440434, LOC441242, LOC554206, LOC642236, LOC643733,
LOC643770, LOC644656, LOC645513, LOC646762, LOC648987, LOC652276, LOC653486, LOC728613, LOC728730, LOC728752, LOC729506, LOC729609, LOC730101, LOC81691, LONP1, LPAR2, LPGAT1, LPIN3, LPXN, LRCH3, LRFN3, LRG1, LRGUK, LRIF1, LRIG3,
LRP10, LRPAP1, LRPPRC, LRRC19, LRRC2, LRRC23, LRRC40, LRRC41, LRRC47, LRRC61, LRRC8A, LRRIQ3, LRRK2, LRRN2, LRWD1, LSM11, LSM12, LSM5, LSM6, LSR, LUZP6, LY6E, LY96, LYPD3, LYPLA1,
LYRM9, LYSET, M6PR, MACIR, MACO1, MACROD1, MAF1, MAGEF1, MAGI2, MAGOH, MAK, MAK16, MALAT1, MALT1, MAML3, MAN1A2, MAN1C1, MAN2B2, MANEA, MAP1LC3B2, MAP2K2, MAP3K6, MAP3K8, MAP3K9, MAP9,
MAPK1IP1L, MAPKAP1, MAPKAPK5, MAPKAPK5-AS1, MAPRE3, MARCHF2, MARCHF5, MARF1, MARK1, MARK4, MAT2A, MAU2, MBD3, MBLAC2, MBNL3, MBTD1, MCM3, MCM8, MCMDC2, MCOLN2, MCRIP1, MCRS1, MCTS2, MCUB, MDH1,
MDK, MDN1, MED19, MED23, MED25, MED30, MED31, MED6, MED7, MED8, MEIG1, MEMO1, MEOX2, METAP1D, METRNL, METTL1, METTL18, METTL24, METTL27, METTL2B, METTL3, METTL4, METTL8, MEX3B, MFAP3L,
MFGE8, MGA, MGAT4A, MGC72080, MGMT, MIA2, MIB2, MICAL3, MICALL2, MICOS10, MICOS10-NBL1, MICU1, MICU3, MID2, MIF, MIGA2, MINDY4, MIPEP, MIPOL1, MIR1-2, MIR100HG, MIR1181, MIR1248, MIR125B1, MIR1284,
MIR132, MIR148A, MIR152, MIR153-1, MIR191, MIR193B, MIR203A, MIR203B, MIR2110, MIR212, MIR3064, MIR30D, MIR3155B, MIR3184, MIR320A, MIR3665, MIR3936HG, MIR423, MIR4434, MIR4449, MIR4453, MIR4453HG, MIR4741, MIR4744, MIR4754,
MIR4756, MIR4757, MIR4767, MIR4792, MIR484, MIR5047, MIR641, MIR718, MIR933, MIS12, MKRN2, MLF1, MLF2, MLLT3, MMAB, MMGT1, MMP15, MMS22L, MNMIP1, MOAP1, MOB1B, MOB3C, MOCS3, MOGAT2, MOGAT3,
MOGS, MON1B, MON2, MORN2, MORN5, MOSMO, MOSPD1, MOSPD2, MPLKIP, MPP2, MPZL2, MRAP2, MRE11, MRM2, MRNIP, MROH8, MRPL10, MRPL12, MRPL17, MRPL18, MRPL19, MRPL36, MRPL38, MRPL4, MRPL42,
MRPL43, MRPL45, MRPL45P2, MRPL47, MRPL50, MRPL55, MRPL58, MRPS15, MRPS17, MRPS2, MRPS22, MRPS25, MRPS27, MRPS7, MRRF, MRTFB, MSANTD2, MSMO1, MSRA, MSRB3, MSTO1, MT1M, MT1X, MTA3, MTCH1,
MTDH, MTERF2, MTFR1L, MTHFD1L, MTHFD2L, MTHFS, MTIF2, MTMR14, MTMR9, MTNR1A, MTPN, MTREX, MTTP, MTUS1, MTX2, MTX3, MUC4, MVB12A, MVD, MVK, MYBPC2, MYCBP, MYL9, MYNN, MYO6
